Organism: Homo sapiens
Source: Harmonizome dataset GO Molecular Function Annotations 2023
Set type: molecular function
Association: gene-molecular function associations from curated gene annotations
Measurement: association by literature curation

Genes (28):
CRP APOA1 PCSK9 CLTC APOC3 SYT1 LRPAP1 AP2A1 RELN AP2M1 MESD LDLRAP1 APBB3 HSP90B1 DNAJA1 APOB APBB1 APOA5 CLU DKK1 LANCL1 PICALM HSPG2 APOA2 LRP1
SNX17 APOE ANKRA2

Set: lipoprotein particle receptor binding
Interacting selectively and non-covalently with a lipoprotein particle receptor. (Gene Ontology, GO_0070325)
Link: http://amigo.geneontology.org/amigo/term/GO:0070325
